microRNA set: lymphoid progenitor cell differentiation (GO:0002320)
Species: Rattus norvegicus
Database: miEAA, GO Annotations indirect mature

microRNAs (5):
rno-miR-1-3p, rno-miR-15b-5p, rno-miR-16-5p, rno-miR-193b-3p, rno-miR-34a-5p
